CD109
Homo sapiens, Harmonizome dataset Pathway Commons Protein-Protein Interactions

CD109 molecule. This gene encodes a glycosyl phosphatidylinositol (GPI)-linked glycoprotein that localizes to the surface of platelets, activated T-cells, and endothelial cells. The protein binds to and negatively regulates signalling by transforming growth factor beta (TGF-beta). Multiple transcript variants encoding different isoforms have been found for this gene. [provided by RefSeq, Apr 2014] (NCBI Entrez Gene Database, 135228)

Link: http://www.ncbi.nlm.nih.gov/gene/135228
Set type: interacting protein
Association: protein-protein associations from low-throughput or high-throughput protein-protein interaction data
Measurement: association by data aggregation

Genes (120):
SLC1A5, DSG2, SGSH, SCARB1, CD36, BTD, CSPG4, ADNP, IGF2R, ITGB1, PCYOX1, NUP210, CD276, STT3A, NCSTN, NPC1, COLGALT1, FOLR1, SCARB2, POFUT4, NOMO1, GNS, SERPINA1, LAMP2, ITGAV,
HEXA, CLN5, GLMP, NCEH1, ITGA3, LAMC1, CPM, TPBG, PIGT, HYOU1, DPP7, LGALS3BP, CTSD, TFRC, CD44, SSR1, MAN2B1, GBA1, SLC3A2, HSPA13, TUBB, PLXNB2, ENG, LAMA5, PIGR,
MARCKS, SETD3, FKBP10, GUSB, PLOD2, P4HA1, PODXL2, RAB10, GNAI2, ASAH1, EYS, MPZL1, CLPTM1, P4HTM, LGALS3, CRTAP, M6PR, PLA2G15, PROCR, ATP6AP1, ITGA5, BSG, HLA-A, PSAP, STT3B,
STOM, PLOD3, SIAE, A2M, TSPEAR, APMAP, VPS37C, TMX3, ADGRE5, ERO1A, LNPEP, PDIA6, SUN2, DNASE2, PPFIA3, EMC1, GAA, FKBP9, P3H1, ECE1, TXNDC15, VTN, CD59, CLU, P4HB,
ATP1B3, DAG1, JCHAIN, GAPDH, ACP2, COL5A1, SEL1L, SUMF1, PIGS, DSG1, CD55, PPT1, TREML2, TUBB4A, FBN1, PLOD1, TPP1, L1CAM, LAMP1, BTN2A1
